# SLAMF1

Organism: Homo sapiens
Source: Harmonizome dataset Pathway Commons Protein-Protein Interactions
Set type: interacting protein
Association: protein-protein associations from low-throughput or high-throughput protein-protein interaction data
Measurement: association by data aggregation

signaling lymphocytic activation molecule family member 1.  (NCBI Entrez Gene Database, 6504)

Genes (10):
FGR, FYN, INPP5D, LCK, LYN, PTPN11, PTPRC, SH2D1A, SH2D1B, UBC

Link: http://www.ncbi.nlm.nih.gov/gene/6504
